ADPRH (Homo sapiens): relations recorded in curated interaction databases

ADPRH interacts with ACD (IntAct/BioGRID) [PMID 21044950]; APLP1 (BIND) [PMID 15383276]; BARD1 (BIND) [PMID 15383276]; BCAT1 (IntAct/BioGRID) [PMID 28514442]; BRD7 (BIND) [PMID 15383276]; COQ8A (BioGRID) [PMID 33961781]; FEZ1 (BIND) [PMID 15383276]; GADD45G (BIND) [PMID 15383276]; GIT1 (BIND) [PMID 15383276]; GPRASP2 (BIND) [PMID 15383276]; H1-1 (IntAct) [PMID 19895577]; HAP1 (BIND) [PMID 15383276]; HNF4A (BIND) [PMID 14988562]; HTT (BIND) [PMID 15383276]; IMMT (BIND) [PMID 15383276]; ING5 (BIND) [PMID 15383276]; KAT5 (BIND) [PMID 15383276]; KAT7 (BIND) [PMID 15383276]; KBTBD7 (BIND) [PMID 15383276]; KPNA2 (BIND) [PMID 15383276]; LRIF1 (BIND) [PMID 15383276]; LUC7L2 (BIND) [PMID 15383276]; OBSL1 (IntAct/BioGRID) [PMID 28514442, 33961781]; SMAD9 (BIND) [PMID 15231748]; SPSB1 (IntAct/BioGRID) [PMID 32296183].
ADPRH interacts with SRPK1 (IntAct/BioGRID) [PMID 23602568]; SRPK2 (IntAct/BioGRID) [PMID 23602568]; TFCP2 (IntAct/BioGRID) [PMID 25416956]; VIM (BIND) [PMID 15383276]; XRN1 (IntAct/BioGRID) [PMID 28514442, 33961781]; ZNF286A (BioGRID) [PMID 33961781].